GOLGA8J (Homo sapiens): relations recorded in curated interaction databases

GOLGA8J interacts with GOLGA8G (BioGRID) [PMID 33961781]; RNF123 (BioGRID) [PMID 29676528].